DOXEPIN HYDROCHLORIDE
Homo sapiens, Harmonizome dataset DGIdb Drug Targets 2026

Link: https://dgidb.org/results?searchType=drug&searchTerms=DOXEPIN HYDROCHLORIDE
Set type: drug
Association: protein-drug associations by data aggregation and curation
Measurement: association by data aggregation

Genes (19):
HRH2, SLC6A4, SLC6A2, HRH1, CHRM5, CHRM4, HTR2B, CYP2C19, HTR2C, CHRM2, CHRM3, DRD1, CHRM1, CYP2C9, HTR2A, CYP1A2, CYP2D6, ALDH1A1, CYP3A4
